Organism: Gallus gallus
Source: Gene Ontology annotations
Aspect: biological process
Evidence codes: IEA electronic annotation; ISS sequence or structural similarity

Genes annotated directly (1):
- LDAH (lipid droplet associated hydrolase): involved in, IEA; ISS

Genes annotated directly: involved in, IEA (6):
- LOC107057318 (uncharacterized LOC107057318)
- C1QTNF3 (C1q and TNF related 3)
- SIRT1 (sirtuin 1)
- PNPLA2 (patatin like phospholipase domain containing 2)
- DGAT2 (diacylglycerol O-acyltransferase 2)
- FUNDC2 (FUN14 domain containing 2)

GO term: intracellular triglyceride homeostasis
A homeostatic process involved in the maintenance of a steady state level of triglyceride within a cell.
Identifier: GO:0035356
Synonyms: cellular triglyceride homeostasis
Parent terms: is a intracellular chemical homeostasis; is a triglyceride homeostasis
